Cupriavidus metallidurans CH34: curated Gene Ontology annotations
Source: UniProt-GOA
Evidence codes: EXP inferred from experiment; IDA direct assay; IMP mutant phenotype; IPI physical interaction; ISS sequence or structural similarity; NAS non-traceable author statement

catalytic complex (cellular component, GO:1902494)
- kynA (Tryptophan 2,3-dioxygenase): part of, IDA PMID:17198384

L-tryptophan catabolic process (biological process, GO:0006569)
- kynB (Kynurenine formamidase): involved in, IDA PMID:14592712
- kynA: involved in, IDA PMID:17198384

NAD+ biosynthetic process (biological process, GO:0009435)
- kynA: acts upstream of positive effect, NAS PMID:17198384

acyl-CoA metabolic process (biological process, GO:0006637)
- icmF (Fused isobutyryl-CoA mutase): involved in, IDA PMID:22167181

cobalamin biosynthetic process (biological process, GO:0009236)
- cobO (Cobalamin adenosyltransferase): involved in, IDA PMID:28130442

detoxification of zinc ion (biological process, GO:0010312)
- czcD (Metal cation efflux system protein CzcD): involved in, IMP PMID:15516561

protein homotrimerization (biological process, GO:0070207)
- cobO: involved in, IDA PMID:28130442

protein repair (biological process, GO:0030091)
- cobO: involved in, IDA PMID:28130442

quinolinate biosynthetic process (biological process, GO:0019805)
- kynA: involved in, NAS PMID:17198384

ATP binding (molecular function, GO:0005524)
- cobO: enables, IDA PMID:28130442

GDP binding (molecular function, GO:0019003)
- cobO: enables, IDA PMID:28130442

GTP binding (molecular function, GO:0005525)
- cobO: enables, IDA PMID:28130442
- icmF: enables, IDA PMID:22167181; enables, IDA PMID:25675500

GTPase activity (molecular function, GO:0003924)
- icmF: enables, IDA PMID:22167181

L-tryptophan 2,3-dioxygenase activity (molecular function, GO:0004833)
- kynA: enables, IDA PMID:17198384

L-tyrosine 2,3-aminomutase activity (molecular function, GO:0050368)
- Rmet_0231 (Tyrosine ammonia-lyase): enables, IDA PMID:19222035

ammonia-lyase activity (molecular function, GO:0016841)
- Rmet_0231: enables, IDA PMID:19222035

arylformamidase activity (molecular function, GO:0004061)
- kynB: enables, EXP PMID:14700627; enables, IDA PMID:14592712

cobalamin binding (molecular function, GO:0031419)
- icmF: enables, IDA PMID:25675500

heme binding (molecular function, GO:0020037)
- kynA: enables, IDA PMID:17198384

histidine ammonia-lyase activity (molecular function, GO:0004397)
- Rmet_0231: NOT enables, IDA PMID:19222035

identical protein binding (molecular function, GO:0042802)
- kynA: enables, IPI with UniProtKB:Q1LK00 PMID:17198384

isobutyryl-CoA mutase activity (molecular function, GO:0047727)
- icmF: enables, IDA PMID:22167181

magnesium ion binding (molecular function, GO:0000287)
- icmF: enables, IDA PMID:25675500

metal ion binding (molecular function, GO:0046872)
- kynB: enables, NAS PMID:14592712

molecular function inhibitor activity (molecular function, GO:0140678)
- cnrY (Nickel and cobalt resistance protein CnrY): enables, EXP PMID:24727125

pivalyl-CoA mutase activity (molecular function, GO:0034784)
- icmF: enables, IDA PMID:22167181

superoxide dismutase activity (molecular function, GO:0004784)
- chrC (Superoxide dismutase [Fe]): enables, IDA PMID:12471500

transaldolase activity (molecular function, GO:0004801)
- tal (Transaldolase): enables, ISS

transferase activity, transferring alkyl or aryl (other than methyl) groups (molecular function, GO:0016765)
- cobO: enables, IDA PMID:28130442

tyrosine ammonia-lyase activity (molecular function, GO:0052883)
- Rmet_0231: enables, EXP PMID:19222035
